Organism: Mus musculus
Source: RegNetwork

Targets (28):
Map2k6, Trp53, Mapk13, Nfkbia, Rsad2, Mapk14, Ppp1ca, Stat1, Parp14, Irf1, Usp18, Map2k4, Dnajc3, Map2k3, Map2k7, Ppp1cb, Isg15, Ppp1cc, Ifit3, E2f1, Mapk11, Mapk12, Irs1, Zfp346, Eif2s1,
Nfkbib, Atf3, Nfe2l2

Regulator: Eif2ak2 (eukaryotic translation initiation factor 2-alpha kinase 2)
